Organism: Mus musculus
Source: Mouse Genome Informatics, Mammalian Phenotype annotations of single-gene genotypes

Genes whose perturbation gives this phenotype (6):
- Abcc9 (ATP-binding cassette, sub-family C member 9): Abcc9<em3Nich>/Abcc9<em3Nich> PMID:33529173; Abcc9<em3Nich>/Abcc9<+> PMID:33529173
- Hrc (histidine rich calcium binding protein): Hrc<tm1.1Desa>/Hrc<tm1.1Desa> PMID:28859293
- Kcne4 (potassium voltage-gated channel, Isk-related subfamily, gene 4): Kcne4<tm1Gwab>/Kcne4<tm1Gwab> PMID:26399785
- Kcne5 (potassium voltage-gated channel subfamily E regulatory subunit 5): Kcne5<tm1Lex>/Y PMID:30289750; Kcne5<em1Mdcb>/Y PMID:30289750
- Xirp1 (xin actin-binding repeat containing 1): Xirp1<tm1Jl>/Xirp1<tm1Jl> PMID:17766470
- Xirp2 (xin actin-binding repeat containing 2): Xirp2<tm1Jl>/Xirp2<tm1Jl> PMID:29306897

Further genes annotated to more specific terms (3):
Rem1, Scn5a, Ryr2

Phenotype: abnormal myocardial fiber currents
any anomaly in the electrical currents produced by cardiac ion channels, typically measured using  whole-cell patch-clamp techniques
Identifier: MP:0020345
Synonyms: abnormal cardiomyocyte currents; abnormal myocardial fibre currents
Parent terms: is a abnormal myocardial fiber physiology
Child terms with annotated genes: abnormal myocardial fiber calcium currents (3); abnormal myocardial fiber sodium currents (3)
